Gene set: Joint Instability
Species: Homo sapiens
Database: Enrichr library PhenGenI Association 2021
Set type: genes mapped to variants associated with a trait
Resource: https://www.ncbi.nlm.nih.gov/gap/phegeni

Genes (32):
- CNN2P12 (calponin 2 pseudogene 12)
- EFEMP1 (EGF-like fibulin extracellular matrix protein 1)
- C1QTNF7 (C1q and TNF related 7)
- SNED1 (sushi, nidogen and EGF like domains 1)
- TNKS (tankyrase)
- PPP1R3B (protein phosphatase 1 regulatory subunit 3B)
- VCAN (versican)
- LOXL1 (lysyl oxidase like 1)
- STON1 (stonin 1)
- PRTG (protogenin)
- TUT4 (terminal uridylyl transferase 4)
- CC2D2A (coiled-coil and C2 domain containing 2A)
- MAB21L4 (mab-21 like 4)
- NEDD4 (NEDD4 E3 ubiquitin protein ligase)
- LINC00310 (long independently transcribed non-coding RNA 310)
- COL12A1 (collagen type XII alpha 1 chain)
- XKR6 (XK related 6)
- FNDC1 (fibronectin type III domain containing 1)
- PIEZO1 (piezo type mechanosensitive ion channel component 1 (Er blood group))
- ZNF965P (zinc finger protein 965, pseudogene)
- EEF1GP7 (eukaryotic translation elongation factor 1 gamma pseudogene 7)
- MICOS10P2 (MICOS10 pseudogene 2)
- NOTCH4 (notch receptor 4)
- MSRA (methionine sulfoxide reductase A)
- THBS2 (thrombospondin 2)
- KCNE2 (potassium voltage-gated channel subfamily E regulatory subunit 2)
- SMURF2 (SMAD specific E3 ubiquitin protein ligase 2)
- COL21A1 (collagen type XXI alpha 1 chain)
- ARHGAP44 (Rho GTPase activating protein 44)
- BCKDHB (branched chain keto acid dehydrogenase E1 subunit beta)
- STON1-GTF2A1L (STON1-GTF2A1L readthrough)
- ABI3BP (ABI family member 3 binding protein)
